20103679-ST3-C
Homo sapiens, Harmonizome dataset GeneSigDB Published Gene Signatures

Study: PMID:20103679
Link: http://genesigdb.org/genesigdb/signaturedetail.jsp?signatureId=20103679-ST3-C
Set type: PubMedID
Association: gene-PubMedID associations by PubMedID of publication reporting gene signature
Measurement: association by data aggregation

Genes (221):
MSX2 CALCRL TIPIN CDC16 BUB1B E2F1 FOXP1 STAT6 DAB2 LRPAP1 NF1 MXI1 SFN ING5 AXIN2 NBN BCAT1 HHIP FOXO4 CLEC11A HIF1A NOTCH2 SSR1 ERCC1 PTH2R
CDKN2A CDK6 LAMC1 KAT2B TUSC2 DERL2 TSHR PRKCD PURA MKI67 PDGFB FGFR3 S1PR3 HELLS CDK5 IL6ST CKLF SMARCB1 ASPM PROX1 TP53 BLM TGFBI CRIP2 DTYMK
IGFBP3 ST8SIA1 NRP1 NPY MXD1 ERG TP53I11 BUB1 HES1 CD86 MSX1 TAL1 COL4A3 FOXC1 BTG1 CD276 IGF2 CNOT11 PEMT MIF GNB1 PDGFA NME1 EDN1 DLG5
CUL3 PTN PDS5B S1PR2 CCDC88A IRS2 PDPN EGFR RUNX3 MAPRE1 NPM1 IGFBP4 RBP4 PCNA DRD2 CTNNA1 CDKN1C LIFR LAMA5 IFI16 CKS2 PHB1 CDKN2B CDCA7 HDGF
APPL1 WARS1 IL27 NFKBIA GAB1 ANG MDM2 MAGED1 DNPH1 GNG2 STAT4 PPM1D MECOM FYRD1 ERBB4 PRMT5 CDC6 UHRF2 EPS15 NTN1 CNOT8 MDK IL12RB2 MFN2 MCTS1
BCL6 PTCH1 ADAMTS8 OSMR MS4A2 NASP PGF KLK8 PGR BRCA2 KLF11 TFDP1 LIG4 GPC4 KDM1A FST ZEB1 GRN SSTR1 NF2 GPC3 PDAP1 BIRC6 UBR5 CADM1
BUB3 STAT5B SRA1 FGF2 MET DHCR7 EHF MXD4 GNRH1 SKP2 SYK IGF1 PRKCQ CSGALNACT1 NR6A1 IFITM1 PTEN MORC3 HSPD1 PTPRC RARRES1 CD40 EPO TCF7L2 CD164
SESN1 IL15 PRDX1 CLK1 IHH NRDC PDGFRB GPX1 ISG20 IL1A CCND3 MTCP1 AZGP1 B4GALT1 CD47 STK11 MORF4L1 CAPNS1 KIF15 CDC25C CDK7 IGF1R HHEX CDK4 CKS1B
S100A6 CUZD1 ZAP70 UHRF1 LAMA1 GINS1 CDKN1B PTHLH TRIM27 PDGFRA AR PLPP1 TXN GDF11 CSRP2 NAP1L1 KIT CHEK1 GLI3 CREG1 SMAD4
